Organism: Homo sapiens
Source: Rat Genome Database disease ontology annotations
Evidence codes: IAGP association of genotype and phenotype

Genes annotated directly (1):
- STT3B (STT3 oligosaccharyltransferase complex catalytic subunit B): IAGP from ClinVar; IAGP from OMIM; IAGP from ClinVar PMID:25741868; 1 more

Disease: congenital disorder of glycosylation Ix
A congenital disorder of glycosylation I that is characterized by intrauterine growth retardation, microcephaly, failure to thrive, developmental delay, intellectual disability, hypotonia, seizures, optic nerve atrophy and respiratory difficulties and has material basis in homozygous mutation in the STT3B gene on chromosome 3p23.
Identifier: DOID:0080573
Synonyms: CDG1X; CDG Ix; CDGIx; congenital disorder of glycosylation 1x; congenital disorder of glycosylation type 1X; congenital disorder of glycosylation, type Ix
Parent terms: is a congenital disorder of glycosylation type I; is a autosomal recessive disease; is a thrombocytopenia
